# Insulin signaling pathway

Organism: Danio rerio
Source: FishEnrichr library KEGG 2019
Set type: genes taking part in a curated pathway

Genes (165):
rps6, foxo1a, mknk2b, mapk10, rapgef1b, pdpk1b, tsc1b, prkar1b, ins, eif4ebp1, pck2, mapk3, fbp2, elk1, prkaa2, mapk8a, akt2, shc1, g6pc1a.2, hk2, trip10a, grb2a, hrasb, pygma, insra,
shc2, zgc:55558, phkb, pik3r2, mapk8b, sh2b2, prkcz, map2k2b, flot1a, prkacba, prkar2ab, gys1, phkg2, kras, ptpn1, shc3, g6pc1a.1, map2k1, ppp1cab, g6pc3, phkg1a, phka1a, raf1a, rps6kb1a, acacb,
pck1, flot2a, mapk1, sos2, ppp1r3f, crk, calm3b, akt1, hk1, prkab2, irs4a, ppp1cc, ppp1r3ab, prkag3a, calm2b, rheb, raf1b, ptprfb, ppp1r3b, ppp1r3db, phka2, crkl, insb, irs2b, mtor,
pde3b, gys2, prkaa1, map2k2a, pik3ca, prkar2aa, prkag2b, prkacab, tsc2, eif4e2, cblb, prkacaa, pik3r3b, rapgef1a, g6pc1b, prkab1b, srebf1, mknk2a, eif4e2rs1, prkar1ab, phkg1b, tsc1a, mknk1, prkag2a, flot2b,
prkci, pygb, nras, exoc7, sos1, ppp1r3da, rhebl1, flot1b, ikbkb, socs1a, cbl, eif4e1c, foxo1b, araf, irs2a, akt3b, pik3r1, akt3a, pik3cb, ppargc1a, mapk9, gsk3ba, acaca, calm3a, insrb,
eif4ea, sorbs1, prkab1a, calm1a, socs9, calm1b, calml4a, badb, fbp1a, akt2l, socs2, ppp1r3c2b, ppp1cbl, ppp1cb, ppp1r3ca, fbp1b, fasn, prkag1, ppp1r3cb, irs1, grb2b, rptor, prkacbb, inppl1a, lipeb,
pik3cd, hrasa, ppp1caa, braf, hkdc1, prkag3b, calm2a, rhoq, gsk3aa, gck, socs3b, ptprfa, rps6kb1b, pygl, prkar2b
